Organism: Homo sapiens
Source: Harmonizome dataset HMDB Metabolites of Enzymes
Set type: metabolite
Association: protein-metabolite associations by manual literature curation
Measurement: association by literature curation

Genes (34):
- PNPLA4 (patatin like domain 4, phospholipase and triacylglycerol lipase)
- MOGAT3 (monoacylglycerol O-acyltransferase 3)
- SLC27A1 (solute carrier family 27 member 1)
- CES1 (carboxylesterase 1)
- PLB1 (phospholipase B1)
- PNLIP (pancreatic lipase)
- APOE (apolipoprotein E)
- APOA1 (apolipoprotein A1)
- DGAT2 (diacylglycerol O-acyltransferase 2)
- LIPG (lipase G, endothelial type)
- APOC3 (apolipoprotein C3)
- CD36 (CD36 molecule (CD36 blood group))
- CPT1B (carnitine palmitoyltransferase 1B)
- DGAT1 (diacylglycerol O-acyltransferase 1)
- CPT2 (carnitine palmitoyltransferase 2)
- CEL (carboxyl ester lipase)
- PNLIPRP2 (pancreatic lipase related protein 2 (gene/pseudogene))
- P4HB (prolyl 4-hydroxylase subunit beta)
- MOGAT1 (monoacylglycerol O-acyltransferase 1)
- LIPF (lipase F, gastric type)
- PNLIPRP1 (pancreatic lipase related protein 1)
- APOA5 (apolipoprotein A5)
- MOGAT2 (monoacylglycerol O-acyltransferase 2)
- LPL (lipoprotein lipase)
- APOB (apolipoprotein B)
- APOA4 (apolipoprotein A4)
- LIPA (lipase A, lysosomal acid type)
- CETP (cholesteryl ester transfer protein)
- LIPC (lipase C, hepatic type)
- PNPLA3 (patatin like domain 3, 1-acylglycerol-3-phosphate O-acyltransferase)
- CPT1A (carnitine palmitoyltransferase 1A)
- MTTP (microsomal triglyceride transfer protein)
- MGLL (monoglyceride lipase)
- LIPE (lipase E, hormone sensitive type)

Gene list: TG(18:4(6Z,9Z,12Z,15Z)/18:1(9Z)/20:5(5Z,8Z,11Z,14Z,17Z))
Link: http://www.hmdb.ca/metabolites/HMDB55419
